# abnormal distal convoluted tubule morphology

Organism: Mus musculus (genes given as human orthologs)
Source: Harmonizome dataset MPO Gene-Phenotype Associations
Set type: phenotype
Association: gene-phenotype associations from phenotyping studies of knockout mice
Measurement: association by various assays depending on phenotype

any structural anomaly of the convoluted portion of the duct system of the nephron between the ascending portion of the loop of Henle and the collecting duct system in the kidney cortex; it is partly responsible for the regulation of potassium, sodium, calcium, and pH through the endocrine system (Mammalian Phenotype Ontology, MP_0004757)

Genes (15):
- FGFR2 (fibroblast growth factor receptor 2)
- BCL2 (BCL2 apoptosis regulator)
- ARHGDIA (Rho GDP dissociation inhibitor alpha)
- NPHP3 (nephrocystin 3)
- NR3C2 (nuclear receptor subfamily 3 group C member 2)
- NPHS1 (NPHS1 adhesion molecule, nephrin)
- TFCP2L1 (transcription factor CP2 like 1)
- ITGA3 (integrin subunit alpha 3)
- BMP7 (bone morphogenetic protein 7)
- WWTR1 (WW domain containing transcription regulator 1)
- PSAP (prosaposin)
- REN (renin)
- SLC12A3 (solute carrier family 12 member 3)
- HSD11B2 (hydroxysteroid 11-beta dehydrogenase 2)
- POU3F3 (POU class 3 homeobox 3)

Link: http://www.informatics.jax.org/searches/Phat.cgi?id=MP:0004757
